Organism: Rattus norvegicus
Source: Alliance of Genome Resources disease annotations
Evidence codes: IEA electronic annotation

Associated genes (2):
- Dock8 (dedicator of cytokinesis 8): implicated via orthology, IEA based on DOCK8 (Hsa)
- Foxp3 (forkhead box P3): implicated via orthology, IEA based on FOXP3 (Hsa), Foxp3 (Mmu)

Disease: immune dysregulation-polyendocrinopathy-enteropathy-X-linked syndrome
An autoimmune disease that is characterized by onset in infancy of refractory diarrhea, endocrinopathies, type 1 diabetes mellitus, and dermatitis that has material basis in X-linked recessive mutation in the forkhead box P3 (FOXP3) gene on chromosome Xp11.
Identifier: DOID:0090110
Synonyms: autoimmune enteropathy type 1; autoimmunity-immunodeficiency syndrome, X-linked; Diabetes Mellitus, Congenital Insulin-Dependent, with Fatal Secretory Diarrhea; Diarrhea, Polyendocrinopathy, Fatal Infection Syndrome, X-Linked; DMSD; Enteropathy, Autoimmune, with Hemolytic Anemia and Polyendocrinopathy
Parent terms: is a secretory diarrhea; is a X-linked recessive disease; is a syndrome; is a autoimmune disease; is a type 1 diabetes mellitus
